Metaphyseal chevron deformity
Homo sapiens, Human Phenotype Ontology gene annotations

The chevron sign refers to an inverted V-shape metaphyses. It is most commonly seen in the distal femur and tends to disappear with age.

Identifier: HP:6000870
Parent terms: is a Abnormal metaphysis morphology

Genes with this phenotype in their diseases (1):
- LONP1 (lon peptidase 1, mitochondrial): CODAS syndrome (OMIM:600373)
